Metabolomics Workbench Metabolites 2022
Organism: Homo sapiens
Source: Enrichr
Each entry lists enzymes and proteins linked to a metabolite.

Deoxyuridine: TYMP, TK1, NT5C1B-RDH14, UPP2, TK2, UPP1
dTMP: ENPP1, ENTPD8, TK1, NT5C1B-RDH14, TK2, TYMS
GDP-mannose: DPM2, DPM3, GMDS, GMPPA, GMPPB
Formic Acid: CYP51A1, GCH1, AFMID, MTHFD1L, MTHFD1, ASPA, CYP19A1
Fructose 1,6-Bisphosphate: PFKM, PFKL, ALDOC, ALDOB, FBP1, FBP2, PFKP
17alpha-Hydroxyprogesterone: CYP17A1, HSD3B1, CYP11B2, CYP21A2, HSD3B2, CYP11B1
Hypotaurine: GAD2, GAD1, FMO1, FMO3, CSAD
Decanoyl-CoA: HADHB, MECR, ACADM, ACOX3, ACADL, ACAA2
Glycerol: GK, LPL, AKR1B1, GLA, GK2, AKR1B10, MGLL
Galactose: GALC, GLB1, GLA, GALM, AKR1B10, LCT
Creatine: GAMT, CKMT2, CKM, CKMT1B, CKMT1A
3-Aminopropionaldehyde: ALDH3A2, ALDH7A1, AOC3, ALDH2, ALDH3A1, ALDH9A1
Glyceraldehyde 3-Phosphate: DERA, TPI1, TALDO1, GAPDHS, ALDOC, ALDOB, TKT, GAPDH
Glyceric Acid: GRHPR, ALDH3A2, ALDH7A1, ALDH2, GLYCTK, ALDH9A1
Hexanoyl-CoA: HADHB, MECR, ACADM, ACOX3, ACADL, ACADSB, ACAA2, ACADS
Histidine: HARS2, HAL, HDC, CNDP1, CNDP2
Maltose: MGAM, AMY2A, AMY2B, AMY1B, AMY1C, GAA
3-Sulfino-alanine: GOT2, GOT1, GAD2, GAD1, CSAD
N-Acetyl-D-glucosamine: NAGK, HEXA, NAGLU, HEXB, RENBP
Indoleacetaldehyde: ALDH3A2, ALDH7A1, ALDH2, MAOB, AOC1, MAOA, ALDH9A1
Fructose: MGAM, SI, SORD, KHK, HK1, HK3, HK2
Mannose: MAN1B1, MAN1A2, MAN1A1, HK1, HK3, HK2
Mannose 6-Phosphate: NANS, MPI, PMM2, PMM1, HK3, HK2
Methionine: IL4I1, MAT2B, MAT1A, MAT2A, MARS2, TAT, MTR
Methylmalonic Acid: ALDH3A2, ALDH7A1, ALDH2, AOX1, ALDH9A1
1D-myo-Inositol 1,3,4,5-Tetrakisphosphate: ITPKC, MINPP1, ITPKA, IPMK, ITPK1, ITPKB, INPP5K, INPP5J
5-Hydroxyindoleacetaldehyde: ALDH3A2, ALDH7A1, ALDH2, MAOB, MAOA, AOX1, ALDH9A1
N4-Acetylaminobutanal: ALDH3A2, ALDH7A1, ALDH2, MAOB, MAOA, ALDH9A1
Naphthalene: CYP2A7, CYP2A6, CYP2B6, CYP2S1, CYP1A2, CYP3A4, CYP2E1, CYP2F1
Niacinamide: PNP, NNMT, NAMPT, SIRT1, SIRT3
Nicotinamide Ribotide: NUDT12, NMNAT2, NAMPT, LIG1, NMNAT1, NMRK1, NT5C1B-RDH14, NMNAT3
Nicotinic Acid Mononucleotide: NUDT12, NMNAT2, NMNAT1, QPRT, NMRK1, NAPRT, NT5C1B-RDH14, NMNAT3
Octanoyl-CoA: HADHB, MECR, ACADM, ACOX3, ACADL, ACAA2
Ornithine: OAT, GATM, ARG1, ARG2, ODC1, OTC
Palmitic Acid: ACSL3, FASN, PNPLA4, PPT1, ACSL6, ACSL5, ACSL4
Paraxanthine: CYP2A7, CYP2A6, NAT2, XDH, NAT1
Phenylalanine: IL4I1, GOT2, GOT1, TAT, PAH, FARS2, FARSB, FARSA
Phosphatidylglycerol: LPGAT1, LPCAT4, LPCAT2, LPCAT1, LCLAT1
Phosphatidylserine: PTDSS2, PTDSS1, LPCAT4, MBOAT2, PISD, MBOAT1
Alanine: MOCOS, KYNU, GPT2, SCLY, AGXT2, GPT, AGXT
